MYOG (Homo sapiens): relations recorded in curated interaction databases

MYOG interacts with ABI2 (IntAct/BioGRID) [PMID 32296183]; BBS4 (IntAct/BioGRID) [PMID 25416956]; BFSP2 (IntAct/BioGRID) [PMID 32296183]; BHLHA15 (IntAct/BioGRID) [PMID 32296183]; BTG1 (BIND) [PMID 15674337]; CALM1 (HPRD) [PMID 10757985]; CALM2 (HPRD) [PMID 10757985]; CALM3 (HPRD) [PMID 10757985]; CARM1 (BioGRID) [PMID 19188441]; CCDC120 (IntAct/BioGRID) [PMID 32296183]; CCDC28A (IntAct/BioGRID) [PMID 25416956, 31515488, 32296183]; CCL1 (IntAct) [PMID 33179750]; CDH18 (IntAct/BioGRID) [PMID 21988832]; CFAP53 (IntAct/BioGRID) [PMID 32296183]; CFTR (IntAct) [PMID 35156780]; CLUAP1 (IntAct/BioGRID) [PMID 25416956, 31515488, 32296183]; CPSF4 (IntAct/BioGRID) [PMID 32296183]; CSRP3 (IntAct/BioGRID/HPRD) [PMID 9234731, 24860983]; CTNNA3 (IntAct/BioGRID) [PMID 32296183]; EIF4E2 (IntAct/BioGRID) [PMID 25416956, 31515488]; FAM110A (IntAct/BioGRID) [PMID 32296183]; FAM90A1 (IntAct/BioGRID) [PMID 32296183]; FBXO32 (IntAct/BioGRID) [PMID 23414517]; FBXO7 (BioGRID) [PMID 27503909]; FIGLA (IntAct/BioGRID) [PMID 32296183].
MYOG interacts with FTL (IntAct/BioGRID) [PMID 25416956, 31515488]; GEM (IntAct/BioGRID) [PMID 32296183]; H2AP (IntAct/BioGRID) [PMID 25416956, 32296183]; HNF1A (BioGRID) [PMID 1329097]; ID1 (IntAct/BioGRID/HPRD) [PMID 9242638, 32296183]; ID2 (HPRD) [PMID 9242638]; ID3 (HPRD) [PMID 9242638]; ID4 (IntAct/BioGRID) [PMID 28514442, 33961781]; IKBIP (IntAct/BioGRID) [PMID 25416956, 31515488, 32296183]; IL16 (IntAct/BioGRID) [PMID 32296183]; KLHL42 (IntAct/BioGRID) [PMID 32296183]; LAMTOR5 (IntAct/BioGRID) [PMID 23414517]; LMO3 (IntAct/BioGRID) [PMID 32296183]; MAPK3 (IntAct/BioGRID) [PMID 24722188]; MAPKBP1 (IntAct/BioGRID) [PMID 32296183]; MBD3 (IntAct/BioGRID) [PMID 32296183]; MDFI (BioGRID/HPRD) [PMID 8797820]; MEF2A (BioGRID/HPRD) [PMID 1329097]; MEF2C (BioGRID) [PMID 8548800]; MEIS1 (HPRD) [PMID 10471746]; MLH1 (IntAct/BioGRID) [PMID 25416956, 25910212, 29892012, 31515488, 32296183]; NEK6 (IntAct/BioGRID) [PMID 32296183]; NES (IntAct/BioGRID) [PMID 26186194, 28514442]; ODAD4 (IntAct/BioGRID) [PMID 25416956]; PACRGL (IntAct/BioGRID) [PMID 25416956, 32296183].
MYOG interacts with PBX1 (HPRD) [PMID 10471746]; PKNOX1 (HPRD) [PMID 10471746]; POLR2C (IntAct/BioGRID/HPRD) [PMID 12207009, 12860379]; POLR2J (IntAct/BioGRID) [PMID 32296183]; PRMT5 (BioGRID) [PMID 19188441]; SEPTIN5 (IntAct/BioGRID) [PMID 24722188]; SMARCA4 (BioGRID) [PMID 16424906]; SP1 (BioGRID/HPRD) [PMID 10082523]; SPG21 (IntAct/BioGRID) [PMID 32296183]; SRF (IntAct/BioGRID/HPRD) [PMID 8617811, 10082523]; TAF6L (IntAct/BioGRID) [PMID 21988832]; TCF12 (IntAct/BioGRID) [PMID 26186194, 28514442, 33961781]; TCF3 (IntAct/DIP/BioGRID/HPRD) [PMID 1325437, 2163343, 9242638, 10471746, 26186194, 28514442 and 1 more]; TCF4 (IntAct/BioGRID) [PMID 26186194, 28514442, 33961781]; TLE5 (IntAct/BioGRID) [PMID 32296183]; TRIM43 (IntAct/BioGRID) [PMID 21988832]; TSSK3 (IntAct/BioGRID) [PMID 32296183]; TTC32 (IntAct/BioGRID) [PMID 21516116]; TXNDC9 (IntAct/BioGRID) [PMID 25416956, 31515488]; USHBP1 (IntAct/BioGRID) [PMID 32296183]; YME1L1 (IntAct/BioGRID) [PMID 21988832]; ZCCHC14 (IntAct/BioGRID) [PMID 32296183].